regulation of dendrite development
Homo sapiens, Gene Ontology annotations

Any process that modulates the frequency, rate or extent of dendrite development.

Identifier: GO:0050773
Parent terms: is a regulation of neuron projection development; is a regulation of developmental process
Regulates: regulates dendrite development
Child terms with annotated genes: regulation of dendrite morphogenesis (56); positive regulation of dendrite development (15); negative regulation of dendrite development (7)
Aspect: biological process
Evidence codes: IBA biological aspect of ancestor; IDA direct assay; IEA electronic annotation; IMP mutant phenotype; ISS sequence or structural similarity; NAS non-traceable author statement

Genes annotated directly (15):
- BCL11A (BCL11 transcription factor A): involved in, IMP PMID:19616629
- CAMK1D (calcium/calmodulin dependent protein kinase ID): involved in, IMP PMID:17056143
- CAMSAP2 (calmodulin regulated spectrin associated protein family member 2): involved in, IDA PMID:24908486; IEA
- CDC20 (cell division cycle 20): involved in, IEA
- CDKL5 (cyclin dependent kinase like 5): involved in, ISS
- CSMD3 (CUB and Sushi multiple domains 3): involved in, ISS; IEA
- DBN1 (drebrin 1): involved in, NAS PMID:12009525
- DGKG (diacylglycerol kinase gamma): involved in, IEA
- KNDC1 (kinase non-catalytic C-lobe domain containing 1): involved in, ISS
- MARK1 (microtubule affinity regulating kinase 1): involved in, ISS (occurs in neuron); IEA
- MFSD2A (MFSD2 lysolipid transporter A, lysophospholipid): acts upstream of, ISS (happens during neonate stage; part of brain development)
- PREX1 (phosphatidylinositol-3,4,5-trisphosphate dependent Rac exchange factor 1): involved in, IEA
- RAB17 (RAB17, member RAS oncogene family): involved in, ISS; IEA
- RTN4IP1 (reticulon 4 interacting protein 1): involved in, ISS
- SEZ6 (seizure related 6 homolog): involved in, IBA

Further genes annotated to more specific terms (73):
- CUL7 (cullin 7)
- SDC2 (syndecan 2)
- CHRNB2 (cholinergic receptor nicotinic beta 2 subunit)
- CUX1 (cut like homeobox 1)
- CDKL3 (cyclin dependent kinase like 3)
- LRP8 (LDL receptor related protein 8)
- EZH2 (enhancer of zeste 2 polycomb repressive complex 2 subunit)
- PTN (pleiotrophin)
- TRPC5 (transient receptor potential cation channel subfamily C member 5)
- BMP5 (bone morphogenetic protein 5)
- MAPRE3 (microtubule associated protein RP/EB family member 3)
- RAP2A (RAP2A, member of RAS oncogene family)
- CAPRIN2 (caprin family member 2)
- GORASP1 (golgi reassembly stacking protein 1)
- PTPRD (protein tyrosine phosphatase receptor type D)
- RELN (reelin)
- IL1RAPL1 (interleukin 1 receptor accessory protein like 1)
- EPHA4 (EPH receptor A4)
- TBC1D24 (TBC1 domain family member 24)
- NEDD4 (NEDD4 E3 ubiquitin protein ligase)
- RAB21 (RAB21, member RAS oncogene family)
- SLC30A1 (solute carrier family 30 member 1)
- OBSL1 (obscurin like cytoskeletal adaptor 1)
- CUX2 (cut like homeobox 2)
- SS18L1 (SS18L1 subunit of BAF chromatin remodeling complex)
- LZTS1 (leucine zipper tumor suppressor 1)
- PARP6 (poly(ADP-ribose) polymerase family member 6)
- DHX36 (DEAH-box helicase 36)
- ZDHHC15 (zDHHC palmitoyltransferase 15)
- SMAD1 (SMAD family member 1)
- ZNF296 (zinc finger protein 296)
- PACSIN1 (protein kinase C and casein kinase substrate in neurons 1)
- BAIAP2 (BAR/IMD domain containing adaptor protein 2)
- ADGRB3 (adhesion G protein-coupled receptor B3)
- DCC (DCC netrin 1 receptor)
- FZD4 (frizzled class receptor 4)
- BMPR1A (bone morphogenetic protein receptor type 1A)
- NUMBL (NUMB like endocytic adaptor protein)
- NEDD4L (NEDD4 like E3 ubiquitin protein ligase)
- GSK3B (glycogen synthase kinase 3 beta)
- CHRNA3 (cholinergic receptor nicotinic alpha 3 subunit)
- GPRASP3 (G protein-coupled receptor associated sorting protein family member 3)
- COBL (cordon-bleu WH2 repeat protein)
- CAPRIN1 (cell cycle associated protein 1)
- ANAPC2 (anaphase promoting complex subunit 2)
- ABL1 (ABL proto-oncogene 1, non-receptor tyrosine kinase)
- FBXW8 (F-box and WD repeat domain containing 8)
- SARM1 (sterile alpha and TIR motif containing 1)
- BMP7 (bone morphogenetic protein 7)
- ARF6 (ARF GTPase 6)
- SEMA4D (semaphorin 4D)
- CAMK2B (calcium/calmodulin dependent protein kinase II beta)
- HECW1 (HECT, C2 and WW domain containing E3 ubiquitin protein ligase 1)
- KHDC3L (KH domain containing 3 like, subcortical maternal complex member)
- DAB2IP (DAB2 interacting protein)
- ANKRD27 (ankyrin repeat domain 27)
- VLDLR (very low density lipoprotein receptor)
- EPHB2 (EPH receptor B2)
- CARM1 (coactivator associated arginine methyltransferase 1)
- DPYSL5 (dihydropyrimidinase like 5)
- PAFAH1B1 (platelet activating factor acetylhydrolase 1b regulatory subunit 1)
- TNIK (TRAF2 and NCK interacting kinase)
- EFHC2 (EF-hand domain containing 2)
- KCTD12 (potassium channel tetramerization domain containing 12)
- HECW2 (HECT, C2 and WW domain containing E3 ubiquitin protein ligase 2)
- RAPGEF2 (Rap guanine nucleotide exchange factor 2)
- YWHAH (tyrosine 3-monooxygenase/tryptophan 5-monooxygenase activation protein eta)
- EEF2K (eukaryotic elongation factor 2 kinase)
- STAU2 (staufen double-stranded RNA binding protein 2)
- KIAA0319 (KIAA0319)
- NSMF (NMDA receptor synaptonuclear signaling and neuronal migration factor)
- MGARP (mitochondria localized glutamic acid rich protein)
- ALK (ALK receptor tyrosine kinase)
